PMC3078503__F4
Homo sapiens, Harmonizome dataset PFOCR Pathway Figure Associations 2023

PIKKs and TCR-associated pathways (Pathway Figure Optical Character Recognition, )

Study: PMC3078503
Link: https://pfocr.wikipathways.org/figures/PMC3078503__F4.html
Set type: pathway

Genes (7):
- ATM (ATM serine/threonine kinase)
- ATR (ATR checkpoint kinase)
- ATRIP (ATR interacting protein)
- BAX (BCL2 associated X, apoptosis regulator)
- BRCA1 (BRCA1 DNA repair associated)
- E2F1 (E2F transcription factor 1)
- MDM2 (MDM2 proto-oncogene)
